# meiosis I/meiosis II transition

Organism: Mus musculus
Source: Gene Ontology annotations
Aspect: biological process
Evidence codes: IMP mutant phenotype

The cell cycle process in which a cell progresses from meiosis I to meiosis II.

Genes annotated directly (1):
- Obox4 (oocyte specific homeobox 4): involved in, IMP PMID:20154267; IMP PMID:22384421

Identifier: GO:1990946
Parent terms: is a meiotic cell cycle phase transition
